Set: sympathetic nervous system development (GO:0048485)
Species: Danio rerio
Database: FishEnrichr library GO Biological Process GeneRIF Predicted zscore
Set type: genes predicted for the term from their co-expression with genes already linked to it

Genes (50):
- abrab (actin binding Rho activating protein b)
- appa (amyloid beta precursor protein a)
- appb (amyloid beta precursor protein b)
- asic1a (acid sensing ion channel subunit 1a)
- atp6v0cb (ATPase H+ transporting V0 subunit cb)
- atp6v1b2b (ATPase H+ transporting V1 subunit B2b)
- avpr1ab (arginine vasopressin receptor 1Ab)
- cacna1ab (calcium voltage-gated channel subunit alpha1 Ab)
- cacng2a (calcium voltage-gated channel auxiliary subunit gamma 2a)
- cdc14aa (cell division cycle 14Aa)
- cdk5r1b (cyclin dependent kinase 5, regulatory subunit 1b (p35))
- chrna6 (cholinergic receptor, nicotinic, alpha 6)
- clstn1 (calsyntenin 1)
- cntn1b (contactin 1b)
- cplx2a (complexin 2a)
- dclk2a (doublecortin like kinase 2a)
- dkk3a (dickkopf WNT signaling pathway inhibitor 3a)
- draxina (dorsal inhibitory axon guidance protein a)
- elavl4 (ELAV like RNA binding protein 4)
- esr1 (estrogen receptor 1)
- fez1 (fasciculation and elongation protein zeta 1 (zygin I))
- fgf1a (fibroblast growth factor 1a)
- gabrb2a (gamma-aminobutyric acid type A receptor subunit beta2a)
- galr2b (galanin receptor 2b)
- gcgrb (glucagon receptor b)
- glra1 (glycine receptor, alpha 1)
- hsp70.3 (heat shock cognate 70-kd protein, tandem duplicate 3)
- kif1b (kinesin family member 1B)
- kif5aa (kinesin family member 5A, a)
- ldb2a (LIM domain binding 2a)
- LOC100149700
- lurap1 (leucine rich adaptor protein 1)
- maptb (microtubule-associated protein tau b)
- mul2 (mitochondrial E3 ubiquitin protein ligase 2)
- nav3 (neuron navigator 3)
- ndr2 (nodal-related 2)
- ndrg4 (NDRG family member 4)
- npas4a (neuronal PAS domain protein 4a)
- nsfa (N-ethylmaleimide-sensitive factor a)
- opn4.1 (opsin 4.1)
- pcdh15a (protocadherin-related 15a)
- per1b (period circadian clock 1b)
- ptger4a (prostaglandin E receptor 4 (subtype EP4) a)
- pth4 (parathyroid hormone 4)
- shox2 (shox homeobox 2)
- sim1a (SIM bHLH transcription factor 1a)
- slc6a5 (solute carrier family 6 member 5)
- snap25a (synaptosome associated protein 25a)
- thrb (thyroid hormone receptor beta)
- vamp2 (vesicle-associated membrane protein 2)
